Relations of Homo sapiens GDAP1L1 in curated interaction databases, through Pathway Commons

GDAP1L1 interacts with LCOR (IntAct) [PMID 35914814]; MAPT (IntAct/BioGRID) [PMID 35063084, 36634849]; RIGI (BioGRID) [PMID 32513696].